Organism: Homo sapiens
Source: DisGeNET, all sources
Class: Disease or Syndrome

Score below 0.1, mostly text-mined (7):
CTLA4 IGF1 IL10 LOX PPARG VDR MACROD2

Disease: Thyroid associated orbitopathy
UMLS: C3495928
